# Increased CD4-positive, CD25-positive, Alpha-Beta Regulatory T Cell Number MP:0010168

Organism: Mus musculus
Source: Enrichr library MGI Mammalian Phenotype Level 4 2024
Set type: genes associated with a phenotype
Resource: http://www.informatics.jax.org/

Genes (22):
- Arpc1b (actin related protein 2/3 complex, subunit 1B)
- C9orf72 (C9orf72, member of C9orf72-SMCR8 complex)
- Cd22 (CD22 antigen)
- Cog6 (component of oligomeric golgi complex 6)
- Diaph1 (diaphanous related formin 1)
- Duoxa2 (dual oxidase maturation factor 2)
- Hbs1l (Hbs1-like (S. cerevisiae))
- Krt1 (keratin 1)
- Ltn1 (listerin E3 ubiquitin protein ligase 1)
- Mmp20 (matrix metallopeptidase 20 (enamelysin))
- Ncf2 (neutrophil cytosolic factor 2)
- Nup210 (nucleoporin 210)
- Pax5 (paired box 5)
- Pik3r1 (phosphoinositide-3-kinase regulatory subunit 1)
- Sack1h (scaffolding CK1 anchoring protein H)
- Siglecg (sialic acid binding Ig-like lectin G)
- Sik3 (SIK family kinase 3)
- Spred1 (sprouty protein with EVH-1 domain 1, related sequence)
- Tap1 (transporter 1, ATP-binding cassette, sub-family B (MDR/TAP))
- Themis (thymocyte selection associated)
- Zap70 (zeta-chain (TCR) associated protein kinase)
- Zscan10 (zinc finger and SCAN domain containing 10)
